microRNA set: LINC00173
Species: Homo sapiens
Database: miEAA, NPInter mature

microRNAs (1):
hsa-miR-106a-3p
